Organism: Mus musculus
Source: MSigDB 2026.2.Mm, Mammalian Phenotype Ontology

Members (10):
- Hhat (hedgehog acyltransferase)
- Foxc2 (forkhead box C2)
- Nkx3-2 (NK3 homeobox 2)
- Wdr19 (WD repeat domain 19)
- Scube1 (signal peptide, CUB domain, EGF-like 1)
- Prrx1 (paired related homeobox 1)
- Gbx2 (gastrulation brain homeobox 2)
- Lmx1b (LIM homeobox transcription factor 1 beta)
- Gtf2ird1 (general transcription factor II I repeat domain-containing 1)
- Apaf1 (apoptotic peptidase activating factor 1)

Gene set: MP_ABSENT_SUPRAOCCIPITAL_BONE
absence of the bone on the dorsal side of the great foramen of the skull, usually forming a part of the occipital in the adult, but distinct in the young
Exact source: MP:0004443
